# GTF2F2

Organism: Homo sapiens
Source: miEAA, miRTarBase mature

microRNAs (9):
hsa-miR-4691-5p, hsa-miR-500a-5p, hsa-miR-548ac, hsa-miR-548as-3p, hsa-miR-548bb-3p, hsa-miR-548d-3p, hsa-miR-548h-3p, hsa-miR-548z, hsa-miR-6792-3p
